regulation of vascular endothelial cell proliferation
Macaca mulatta, Gene Ontology annotations

Any process that modulates the frequency, rate or extent of vascular endothelial cell proliferation.

Identifier: GO:1905562
Parent terms: is a regulation of endothelial cell proliferation
Regulates: regulates vascular endothelial cell proliferation
Child terms with annotated genes: negative regulation of vascular endothelial cell proliferation (2); positive regulation of vascular endothelial cell proliferation (9)
Aspect: biological process
Evidence codes: IEA electronic annotation

Genes annotated directly (1):
- SLC39A9 (solute carrier family 39 member 9): involved in, IEA

Further genes annotated to more specific terms (11):
- PLCG1 (phospholipase C gamma 1)
- SP1 (Sp1 transcription factor)
- ADAM17 (ADAM metallopeptidase domain 17)
- MEF2C (myocyte enhancer factor 2C)
- ITGA4 (integrin subunit alpha 4)
- MDK (midkine)
- SIRT6 (sirtuin 6)
- FLT1 (fms related receptor tyrosine kinase 1)
- FGFR1 (fibroblast growth factor receptor 1)
- PDPK1 (3-phosphoinositide dependent protein kinase 1)
- AKT3 (AKT serine/threonine kinase 3)
